Organism: Rattus norvegicus
Source: Rat Genome Database disease ontology annotations
Evidence codes: ISO sequence orthology; ISS sequence or structural similarity

Genes annotated directly (157):
- Pax6: ISO from ClinVar PMID:18483559
- Smc1a: ISO from ClinVar PMID:25125236
- Cc2d2a: ISO from ClinVar PMID:16199547
- Ddx3x: ISO from ClinVar PMID:25741868
- Rere: ISO PMID:33772547
- Abl1: ISO from ClinVar PMID:28492532
- Ppp3ca: ISO from ClinVar PMID:25741868
- Arid1a: ISO from ClinVar PMID:23097632
- Tapt1: ISO from ClinVar PMID:25741868
- Rarg: ISO from CTD PMID:21807577
- Flnb: ISO from ClinVar PMID:16752402 | susceptibility, ISO PMID:20634891
- Pax9: ISO PMID:17097601
- Kif1a: ISO from ClinVar PMID:25741868
- Mau2: ISO from ClinVar PMID:25741868
- Myo7a: ISO from ClinVar PMID:25741868
- Nedd4l: ISO from CTD PMID:27694961
- Fgf8: ISO from CTD PMID:17963255
- Fgf10: ISO from CTD PMID:17963255
- Klhl40: ISO from ClinVar PMID:23746549
- Kdm1a: ISO from ClinVar PMID:24838796
- Runx2: ISO from ClinVar PMID:10545612
- Tgfb2: ISO from CTD PMID:25450421
- Ap2m1: ISO from ClinVar PMID:25741868
- Ctcf: ISO from ClinVar PMID:25741868
- Shox2: ISO PMID:16141225
- Tgfb3: ISO PMID:17097601; ISO from CTD PMID:26971374
- Shank1: ISO from ClinVar PMID:25741868
- C2cd3: ISO from ClinVar PMID:25741868
- Ctc1: ISO from ClinVar PMID:22899577
- Kif7: ISO from CTD PMID:21552264
- Ofd1: ISO from ClinVar PMID:25741868
- Fgfr1: ISO from CTD PMID:17963255
- Crebbp: ISO from ClinVar PMID:25741868
- Tgfb1 (transforming growth factor, beta 1): ISO from CTD PMID:25450421
- Stag2: ISO from ClinVar PMID:25741868
- Gdf6: ISO PMID:18716610
- Ryk: ISO from CTD PMID:10932185
- Irf6: ISO PMID:12219090; ISO from ClinVar PMID:12920575; ISO from CTD PMID:17041601; 1 more
- Rac1: ISO from ClinVar PMID:25741868
- Tnfrsf13b: ISO from ClinVar PMID:16007086
- Fgfr3: ISO from CTD PMID:17963255
- Actb: ISO from ClinVar PMID:25741868
- Kmt2d: ISO from ClinVar PMID:16199547
- Col11a2: ISO PMID:20672350; ISO PMID:22112025; ISO from ClinVar PMID:25741868
- Col11a1: ISO from ClinVar PMID:25741868
- Sdc2: ISO PMID:18716610
- Egf: ISO from CTD PMID:11399798
- Ube2i: ISO from ClinVar PMID:25741868
- Gata6: ISO PMID:27391658
- Msx1: ISO from CTD PMID:12163415; ISO PMID:12807959
- Fgf3 (fibroblast growth factor 3): ISO from CTD PMID:17963255
- Tgds: ISO from ClinVar PMID:25480037
- Kmt2c (lysine methyltransferase 2C): ISO from ClinVar PMID:25741868
- Zc4h2: ISO from ClinVar PMID:25741868
- Gnb1: ISO from ClinVar PMID:25741868
- Smarca4: ISO from ClinVar PMID:22426308
- Tfap2a: ISO from ClinVar PMID:21204207
- Amer1: ISO from ClinVar PMID:19079258
- Med12: ISO from ClinVar PMID:28492532
- Tbx1: ISO PMID:25556186; ISO PMID:30121012
- Tp63: ISO from ClinVar PMID:10535733; ISO from CTD PMID:11462173
- Sumo1: ISO from CTD PMID:16990542
- Ankrd11: ISO from ClinVar PMID:25741868
- Kcnt1: ISO from ClinVar PMID:25741868
- Pgap3: ISO from ClinVar PMID:24439110
- Mthfd1: susceptibility, ISO PMID:18661527
- Shh (sonic hedgehog signaling molecule): ISO PMID:17097601
- Satb2: ISO from CTD PMID:16960803; ISO from ClinVar PMID:17377962
- Ror2: ISO from ClinVar | susceptibility, ISO PMID:22490406
- Sim2: ISO from CTD PMID:12203729
- Mid1: ISO from ClinVar PMID:16757948
- Slc19a1: ISO from CTD PMID:21254359
- Chd4: ISO from ClinVar PMID:25741868
- Tmco1 (transmembrane and coiled-coil domains 1): ISO from ClinVar PMID:20018682
- Pitx2: ISO PMID:12975342
- Mtr: ISO from CTD PMID:21254359
- Col2a1: ISO from ClinVar PMID:10353778; ISO from CTD PMID:15562585 | susceptibility, ISO PMID:20672350
- Tgfbr2: ISO from ClinVar PMID:25741868
- Pkd1l1: ISO from ClinVar PMID:25741868
- Ski: ISO from ClinVar PMID:23023332
- Gdi1: ISO from ClinVar PMID:25741868
- Flna: ISO from ClinVar PMID:26404489
- Gbe1: ISO from ClinVar PMID:25741868
- Syncrip: ISO from ClinVar PMID:25741868
- Tbx2: ISO from ClinVar PMID:25741868
- Amotl1: ISO from ClinVar PMID:25741868
- Fzd4: ISO from CTD PMID:17103440
- Meg3: ISO from CTD PMID:33812962
- Spry2: ISO from CTD PMID:17576140
- Asxl3: ISO from ClinVar PMID:25741868
- Loxl3: ISO from ClinVar PMID:25741868
- Naa15 (N(alpha)-acetyltransferase 15, NatA auxiliary subunit): ISO from ClinVar PMID:25741868
- Gja1: ISO from ClinVar PMID:28492532
- Aff3: ISO from ClinVar PMID:25741868
- Gli3: ISO PMID:18816854
- Myh6: ISO from ClinVar PMID:25741868
- Dnah11: ISO from ClinVar PMID:24033266
- Cbfb: ISO from CTD PMID:17022082
- Arid1b: ISO from ClinVar PMID:21801163
- Zbtb10 (zinc finger and BTB domain containing 10): ISO from ClinVar PMID:25741868
- Chd7: ISO from ClinVar PMID:16169932
- Tcof1 (treacle ribosome biogenesis factor 1): ISO from ClinVar PMID:28492532
- Neb (nebulin): ISO from ClinVar PMID:25741868
- Apc2 (APC regulator of WNT signaling pathway 2): ISO from ClinVar PMID:32641753
- Chuk: ISO from CTD PMID:10346820
- Tbx22: ISO PMID:12374769; ISO from ClinVar PMID:25741868
- Nipbl: ISO from ClinVar PMID:25741868
- Cdc42: ISO from ClinVar PMID:25741868; ISS from MouseDO
- Braf: ISO from ClinVar PMID:17551924
- Tubb5: ISO from ClinVar PMID:25741868
- Fgfr2: ISO from ClinVar PMID:10067911; ISO from CTD PMID:17963255
- Mnt: ISO from CTD PMID:15028671
- Grhl3 (grainyhead-like transcription factor 3): ISO from ClinVar PMID:27018475
- Fgf9: ISO from CTD PMID:17963255
- Bicd2: ISO from ClinVar PMID:23664119
- Pdgfra: ISO from CTD PMID:18264099
- Sin3a (SIN3 transcription regulator family member A): ISO from ClinVar PMID:25741868
- Huwe1: ISO from ClinVar PMID:25741868
- Cask: ISO from CTD PMID:9787075; ISO PMID:9787075
- Fgf7: ISO from CTD PMID:17963255
- Nos3: ISO from CTD PMID:21254359
- Nup188: ISO from ClinVar PMID:25741868
- Irak1: ISO from ClinVar PMID:25741868
- Arhgap29: ISO from ClinVar PMID:25741868
- Piezo2: ISO from ClinVar PMID:24726473
- Dync2h1: ISO from ClinVar PMID:24183451
- Fryl: ISO from ClinVar PMID:25741868
- Zfp532: ISO from ClinVar PMID:25741868
- Inpp5e: ISO from ClinVar PMID:15786477
- Cep120: ISO from ClinVar PMID:25251415
- Nectin1: ISO PMID:10932188
- Dlg1: ISO from ClinVar; ISO from CTD PMID:11238884
- Hbb-b1: ISO from ClinVar PMID:11830454
- Mthfs: ISO from CTD PMID:21254359
- Sox11: ISO from ClinVar PMID:25741868
- Meis2: ISO from ClinVar PMID:25741868; ISO PMID:30291340
- Pkhd1: ISO from ClinVar PMID:25741868
- Bnc2: ISO from CTD PMID:19706529
- Foxg1: ISO from ClinVar PMID:28492532
- Fgf2: ISO from CTD PMID:17963255
- Tyms (thymidylate synthetase): ISO from CTD PMID:21254359
- Myc: ISO from CTD PMID:24859337
- Ptch1 (patched 1): ISO from CTD PMID:16405370
- Sptan1: ISO from ClinVar PMID:25741868
- Rab3gap2: ISO from ClinVar PMID:25741868
- Kat6b: ISO from ClinVar PMID:25741868
- Lrrc8a: ISO from ClinVar PMID:25741868
- Srcap: ISO from ClinVar PMID:23621943
- Klhl7: ISO from ClinVar PMID:25741868
- Ep300: ISO from ClinVar PMID:25741868
- Hcfc1 (host cell factor C1): ISO from ClinVar PMID:25741868
- Bhmt2: ISO from CTD PMID:21254359
- Slc2a1: ISO from ClinVar PMID:10980529
- Ttn: ISO from ClinVar PMID:17576681
- Tnxb: ISO from ClinVar PMID:25741868
- Tcf12: ISO from ClinVar PMID:25741868
- Ogt: ISO from ClinVar PMID:25741868

Genes annotated directly: ISO from ClinVar (26):
- Taf1 (TATA-box binding protein associated factor 1)
- Nek9 (NIMA-related kinase 9)
- Smarca2 (SWI/SNF related BAF chromatin remodeling complex subunit ATPase 2)
- Eftud2 (elongation factor Tu GTP binding domain containing 2)
- Kcnk9 (potassium two pore domain channel subfamily K member 9)
- Pigl (phosphatidylinositol glycan anchor biosynthesis, class L)
- Ndc1 (NDC1 transmembrane nucleoporin)
- Rab3gap1 (RAB3 GTPase activating protein catalytic subunit 1)
- Mmp3 (matrix metallopeptidase 3)
- Mmp25 (matrix metallopeptidase 25)
- Fat4 (FAT atypical cadherin 4)
- Kdm5b (lysine demethylase 5B)
- Inpp1 (inositol polyphosphate-1-phosphatase)
- Mthfr (methylenetetrahydrofolate reductase)
- Recql4 (RecQ like helicase 4)
- Tenm4 (teneurin transmembrane protein 4)
- Pibf1 (progesterone immunomodulatory binding factor 1)
- Frmpd4 (FERM and PDZ domain containing 4)
- Aff2 (ALF transcription elongation factor 2)
- Tbx10 (T-box transcription factor 10)
- Pacs2 (phosphofurin acidic cluster sorting protein 2)
- Csnk2b (casein kinase 2 beta)
- Idh2 (isocitrate dehydrogenase (NADP(+)) 2)
- Phf6 (PHD finger protein 6)
- Sox9 (SRY-box transcription factor 9)
- Sf3b4 (splicing factor 3B subunit 4)

Genes annotated directly: ISS from MouseDO (4):
Six2, Golgb1, Specc1l, Prmt1

Further genes annotated to more specific terms (25):
- Gzf1 (GDNF-inducible zinc finger protein 1)
- Chst3 (carbohydrate sulfotransferase 3)
- Vhl (von Hippel-Lindau tumor suppressor)
- Alx1 (ALX homeobox 1)
- Setd5 (SET domain containing 5)
- Stac3 (SH3 and cysteine rich domain 3)
- Cacna1e (calcium voltage-gated channel subunit alpha1 E)
- Ctnnd1 (catenin delta 1)
- Plod2 (procollagen lysine, 2-oxoglutarate 5-dioxygenase 2)
- Hoxa2 (homeobox A2)
- Bmp4 (bone morphogenetic protein 4)
- Yap1 (Yes1 associated transcriptional regulator)
- Bche (butyrylcholinesterase)
- Hnrnpk (heterogeneous nuclear ribonucleoprotein K)
- Camk2a (calcium/calmodulin-dependent protein kinase II alpha)
- Med25 (mediator complex subunit 25)
- Tox3 (TOX high mobility group box family member 3)
- Foxe1 (forkhead box E1)
- Pgm1 (phosphoglucomutase 1)
- Cfap57 (cilia and flagella associated protein 57)
- Fam20c (FAM20C, golgi associated secretory pathway kinase)
- Lrrc32 (leucine rich repeat containing 32)
- Cdh1 (cadherin 1)
- Mapre2 (microtubule-associated protein, RP/EB family, member 2)
- Ripk4 (receptor-interacting serine-threonine kinase 4)

Disease: cleft palate
An orofacial cleft characterized by a fissure of the soft and/or hard palate, due to faulty fusion of the two plates of the skull that form the hard palate.
Identifier: DOID:674
Synonyms: cleft palates; CP; CPI; palatoschisis; uranostaphyloschisis
Parent terms: is a orofacial cleft; is a Jaw Abnormalities; is a Mouth Abnormalities
Child terms with annotated genes: Bamforth-Lazarus syndrome (2); popliteal pterygium syndrome (3); Van der Woude syndrome (4); Rapp-Hodgkin syndrome (1); congenital myopathy 13 (1); X-linked cleft palate with or without ankyloglossia (1); EEC syndrome (2); periventricular nodular heterotopia 7 (1); Kniest dysplasia (1); blepharocheilodontic syndrome (2); Opitz GBBB syndrome (1); frontonasal dysplasia 3 (1); ankyloblepharon-ectodermal defects-cleft lip/palate syndrome (1); isolated cleft palate (3); cleft soft palate (9); uveal coloboma-cleft lip and palate-intellectual disability (1); distal arthrogryposis type 3 (1); cleft palate, cardiac defects, and intellectual disability (1); multiple benign circumferential skin creases on limbs (2); Larsen syndrome (4); Cleft Palate, Proliferative Retinopathy, and Developmental Delay (1); Raine Syndrome (1); Cleft Palate with Ankyloglossia (1); Cleft Palate, Psychomotor Retardation, and Distinctive Facial Features (1); Kapur-Toriello Syndrome (1); Arthrogryposis, Cleft Palate, Craniosynostosis, and Impaired Intellectual Development (1); Hardikar Syndrome (1); Au-Kline Syndrome (4); Cleft Lip with or without Cleft Palate, Nonsyndromic, 7 (1); Microtia, Hearing Impairment, and Cleft Palate (1); Holoprosencephaly, Ectrodactyly, and Bilateral Cleft Lip/Palate (1); Basel-Vanagaite-Smirin-Yosef syndrome (1)
